Organism: Homo sapiens
Source: miEAA, TransmiR Transcription factors precursor

microRNAs (2):
hsa-mir-125b-2, hsa-mir-133b

microRNA set: OGG1
